Organism: Mus musculus
Source: miEAA, NPInter mature

microRNAs (13):
- mmu-miR-302c-3p
- mmu-miR-6361
- mmu-miR-135a-5p
- mmu-miR-6369
- mmu-miR-5124b
- mmu-miR-185-5p
- mmu-miR-6413
- mmu-miR-6410
- mmu-miR-882
- mmu-miR-382-5p
- mmu-miR-135b-5p
- mmu-miR-24-3p
- mmu-miR-3473a

microRNA set: NONMMUG036576
